# Spinocerebellar ataxia type 29 ORPHA:208513

Organism: Homo sapiens
Source: Enrichr library Orphanet Augmented 2021
Set type: genes associated with a disease
Resource: http://www.orphadata.org/

Genes (101):
ANKRD44 ARHGAP15 ASH1L ATM ATP8B4 BRAF BRD10 CCDC144BP CCDC7 CD53 CD84 CENPC CEP350 CIITA CNOT6L CREBRF CYB5R4 CYLD CYSLTR2 DDHD1 DENND4A DMXL1 DOCK10 DOCK2 DOCK8
ELMO1 EPS15 EVI2A FAM13B FAM153B FNBP1 GIT2 GOLGA8N GPR155 GPR183 GVINP1 HERC1 HIPK3 HMBOX1 HYCC2 IL16 IPCEF1 IRAG2 ITPR1 ITPR2 ITSN2 JAK2 KCNAB2 KIAA0825 KLHL6
KMT2C LAIR1 LCP2 LDLRAD4 LNPEP LYST MAP3K5 MBNL1 MCTP1 MYCBP2 MYO1G NCKAP1L P2RX7 PARP15 PHC3 PIK3CG PIKFYVE PLEK PLEKHA2 PPM1K PRKCB PTPRC PXK RABGAP1L RASGRP3
RCSD1 REL RICTOR RRN3P2 SETDB2 SETX SFMBT2 SLFN12L SMARCA2 SMG1P1 SNRK SPN SRGN SYNE1 SYNE3 TACC1 TESPA1 UVRAG VCPIP1 VPS13B VPS13C WDFY4 WDR7 XRN1 ZEB2
ZNF831
